Organism: Mus musculus
Source: Gene Ontology annotations
Aspect: biological process
Evidence codes: IEA electronic annotation; IGI genetic interaction; IMP mutant phenotype; ISO sequence orthology

Genes annotated directly (9):
- Hes1 (hes family bHLH transcription factor 1): involved in, ISO; IEA
- Il1b (interleukin 1 beta): involved in, ISO
- Nkx6-1 (NK6 homeobox 1): acts upstream of or within, IGI with Nkx6-2 (occurs in neural tube floor plate; positively regulates glial cell differentiation) PMID:15629702; IGI with Nkx6-2 (occurs in neural tube lateral wall; positively regulates glial cell differentiation) PMID:15629702
- Nkx6-2 (NK6 homeobox 2): acts upstream of or within, IGI with Nkx6-1 (occurs in neural tube floor plate; positively regulates glial cell differentiation) PMID:15629702; IGI with Nkx6-1 (occurs in neural tube lateral wall; positively regulates glial cell differentiation) PMID:15629702
- Notch1 (notch 1): involved in, ISO; IEA
- Ntf3 (neurotrophin 3): involved in, ISO
- Rnf112 (ring finger protein 112): acts upstream of or within, IMP PMID:21566658
- Rtn4 (reticulon 4): involved in, ISO
- Spint1 (serine protease inhibitor, Kunitz type 1): involved in, ISO; IEA

Further genes annotated to more specific terms (50):
Actr3 Aspa Bag1 Bin1 Bmp2 Clcf1 Clcn2 Clec16a Csf1r Cxcr4 Dag1 Dicer1 Egr2 Enpp2 Gsx2 Hdac1 Hdac2 Id2 Il33 Il34 Il6st Lif Mag Mdk Mir219a-1
Mir219a-2 Mir23a Mtor Myrf Nkx2-2 Olig2 Pparg Prmt5 Prpf19 Ptn Ptpra Ptprz1 Qki Rela Rheb Serpine2 Shh Tenm4 Tgfb1 Tlr2 Tnfrsf1b Trp73 Ttbk1 Zfp365 Zfp488

GO term: positive regulation of glial cell differentiation
Any process that activates or increases the frequency, rate or extent of glia cell differentiation.
Identifier: GO:0045687
Synonyms: positive regulation of glia cell differentiation; positive regulation of neuroglia differentiation; up regulation of glial cell differentiation; up-regulation of glial cell differentiation; upregulation of glial cell differentiation
Parent terms: is a positive regulation of gliogenesis; is a regulation of glial cell differentiation
Regulates: positively regulates glial cell differentiation
Child terms with annotated genes: positive regulation of microglia differentiation (1); positive regulation of Schwann cell differentiation (4); positive regulation of astrocyte differentiation (16); positive regulation of oligodendrocyte differentiation (32)
